Transcription factor: POU3F2 (POU class 3 homeobox 2)
Species: Homo sapiens
Database: ChEA3 tissue library, fibroblast
Content: genes co-expressed with the factor in samples of this tissue

Co-expressed genes (300):
NXPH1, TRDC, CHL1, SYNPR, POPDC1, SLC1A3, LIPG, CLEC18B, RGS8, FABP7, MCHR1, SOX21, ADGRL3, ALK, NELL1, LAMP5, GOLGA7B, ADORA1, NPY5R, ST8SIA5, UNC5D, RBP1, GFAP, ASCL1, CTNND2,
ENC1, RGS6, SCG2, CALCRL, PMEPA1, KCNIP1, PLCH1, EPHA3, TRDV2, CACNG4, DPYSL3, FABP5P7, PIPOX, ENTPD2, SYTL5, EDNRB, NKX6-1, VGLL2, RIPPLY1, SULF2, EFNB2, QRFPR, KCNE4, PCDHA2, CELSR2,
CRB2, SLC25A18, LMO2, SEZ6L, CEMIP2, NPY2R, NEFL, FXYD6, KCNK9, PTPRD, PLXNA4, NETO2, MLC1, NPS, WSCD1, C1QTNF6, CDH2, RP11-1081M5.3, ADAMTS15, IGSF3, QKI, GPM6B, GAP43, FREM2, FAM168A,
NES, DDR1, PCDHB5, VASH1, FABP5, S100B, PCDHGA3, MGAT5B, PTGFRN, RP11-356O22.4, TNC, KRTAP8-2P, SERPINA5, GRIK3, CFI, NPY1R, PFKFB3, PLEKHG1, KCNJ10, ADGRG1, SESN3, COLGALT2, ZNF436, TMEM255A, CADM4,
SORBS1, DCC, GOLM1, DGAT2L6, POU3F3, SH3BP4, LONRF2, CDH4, CHRM3, PREX1, SDK1, TRIB2, RHBDL3, SCD5, ATP1A1, SALL1, CPT1A, BOC, SORBS2, LZTS1, EPHB3, CLEC18A, FRMD4A, CHODL, CELSR1,
PROX1, FYN, STK32A, SYNJ2, TMEFF2, PREP, SPP1, WWTR1, VWC2, CORO2B, RNF144A, HIP1, POU3F4, HOXB3, ADGRA3, FXYD6-FXYD2, LRIG1, SLC38A3, TUBA1A, BCHE, CNR1, SEMA5B, NID1, KCND3, ST8SIA2,
EXTL3, NRCAM, PDP1, ARHGEF6, PRPH, RP11-271K11.1, GPRC5B, ACSS3, HOMER2, AC027612.4, ATP1B2, HOXB4, SLAIN1, FRMPD3, CLU, CRABP1, RP11-167P23.2, SORT1, CXXC4, ADCY8, ADAM12, ABCC3, SELL, CYP4F24P, SLC22A23,
RPS17P17, ZNF664, TENM3, HYOU1, RP11-21G20.4, BMP1, SYT11, FIBCD1, KCNK13, TMTC2, ZNF423, ELMO1, VN2R17P, MFSD2A, PDPN, LRP8, NPAS3, ITGB4, TMTC4, DENND11, CPT1B, KIF5A, GRM8, GALNT17, LDLRAD4,
DAG1, FZD3, ARHGAP32, SERPINA6, ERAP1, ZNF885P, SEPTIN4, FAM181A, TSPAN9, EFTUD2, KCNN4, GRB10, PNMA2, GLG1, COL24A1, OPCML, KLHDC8A, NECTIN1, RP5-981L23.2, PDIA4, NRP2, CHST11, PARVG, TREHP1, BSX,
SFMBT2, VGLL4, NPY, USP54, MYO5B, RP11-338C15.2, SOX9, GLIS3, PLXNA2, TGFBI, RASSF2, HEY2, PCDH20, KL, CYTH2, NEFM, TRAC, VN1R67P, SLC6A1, PTPRE, PPFIA2, TTLL8, RP11-639F1.2, RP11-100E13.3, MEIS2,
FGFRL1, RP11-47G11.2, UNC5C, WDR6, SCN4B, DPYSL5, KDM3B, PLEKHB1, PGPEP1, ITGB8, SOX2, SELENON, CSPG5, SP8, CRIPTOP7, HOXA2, TRPC6P1, RP11-735A19.3, ITGA9, NOVA2, RP11-667F9.1, MRAP2, CPXM1, HS2ST1, PCDHGC5,
PAN2, ABCD1P3, PCDHA10, ZNF853, ITGA3, FMNL2, ACADVL, MNX1, RP11-203P23.2, STOX2, LRRC4B, SERPINI2, C6orf118, DDX17, SORL1, BMF, PDK4, CHST3, CH17-140K24.8, VANGL2, DRD1, RAB39B, SLC44A5, CALR3, DHX40
